Organism: Mus musculus
Source: Alliance of Genome Resources disease annotations
Evidence codes: IEA electronic annotation; TAS traceable author statement

Associated genes (1):
- Cfap65 (cilia and flagella associated protein 65): implicated, TAS (Cfap65<em1Fzh>) PMID:31501240 | implicated via orthology, IEA based on CFAP65 (Hsa)

Disease: spermatogenic failure 40
A spermatogenic failure characterized by multiple morphologic abnormalities of the flagella resulting in severely reduced to absent sperm motility and abnormalities of the sperm head that has material basis in homozygous or compound heterozygous mutation in the CFAP65 gene on chromosome 2q35.
Identifier: DOID:0111918
Synonyms: CFAP65-RELATED CONDITION; SPGF40
Parent terms: is a autosomal recessive disease; is a spermatogenic failure
